Organism: Mus musculus
Source: Gene Ontology annotations
Aspect: biological process
Evidence codes: IBA biological aspect of ancestor; IEA electronic annotation; IMP mutant phenotype; ISO sequence orthology; ISS sequence or structural similarity

Genes annotated directly (6):
- Mlycd (malonyl-CoA decarboxylase): involved in, ISO; IEA
- Lonp2 (lon peptidase 2, peroxisomal): involved in, IEA; ISO
- Abcd1 (ATP-binding cassette, sub-family D member 1): involved in, IMP PMID:25255441; IMP PMID:9126326; IMP PMID:9256488; IMP PMID:9418970
- Abcb11 (ATP-binding cassette, sub-family B member 11): involved in, IMP PMID:22619174
- Mtor (mechanistic target of rapamycin kinase): involved in, ISO
- Tysnd1 (trypsin domain containing 1): involved in, ISS; IBA; IEA; ISO

Further genes annotated to more specific terms (17):
Twist1, Etfbkmt, Fabp1, Cnr1, Acsl5, Mtln, Cpt1a, Akt2, Acacb, Plin3, Obp2a, Plin5, Abcd2, Akt1, Irs1, Irs2, Mfsd2a

GO term: regulation of fatty acid beta-oxidation
Any process that modulates the frequency, rate or extent of fatty acid bbeta-oxidation.
Identifier: GO:0031998
Parent terms: is a regulation of fatty acid oxidation; is a regulation of lipid catabolic process
Regulates: regulates fatty acid beta-oxidation
Child terms with annotated genes: negative regulation of fatty acid beta-oxidation (6); positive regulation of fatty acid beta-oxidation (13)
